autosomal recessive intellectual developmental disorder 58
Danio rerio, Alliance of Genome Resources disease annotations

An autosomal recessive intellectual developmental disorder that has material basis in homozygous or compound heterozygous mutation in the ELP2 gene on chromosome 18q12.

Identifier: DOID:0081220
Synonyms: ELP2-RELATED CONDITION; ELP2-RELATED DISORDERS; INTELLECTUAL DISABILITY, AUTOSOMAL RECESSIVE 58; Mental Retardation, Autosomal Recessive 58; MRT58
Parent terms: is a autosomal recessive intellectual developmental disorder
Evidence codes: IEA electronic annotation

Associated genes (1):
- elp2 (elongator acetyltransferase complex subunit 2): implicated via orthology, IEA based on ELP2 (Hsa)
